Organism: Homo sapiens
Source: Harmonizome dataset HMDB Metabolites of Enzymes
Set type: metabolite
Association: protein-metabolite associations by manual literature curation
Measurement: association by literature curation

Genes (34):
- LIPG (lipase G, endothelial type)
- CES1 (carboxylesterase 1)
- CPT1B (carnitine palmitoyltransferase 1B)
- APOB (apolipoprotein B)
- APOA1 (apolipoprotein A1)
- MOGAT2 (monoacylglycerol O-acyltransferase 2)
- CPT1A (carnitine palmitoyltransferase 1A)
- APOA5 (apolipoprotein A5)
- MTTP (microsomal triglyceride transfer protein)
- PNLIPRP2 (pancreatic lipase related protein 2 (gene/pseudogene))
- LPL (lipoprotein lipase)
- APOC3 (apolipoprotein C3)
- LIPA (lipase A, lysosomal acid type)
- PLB1 (phospholipase B1)
- CETP (cholesteryl ester transfer protein)
- PNPLA4 (patatin like domain 4, phospholipase and triacylglycerol lipase)
- CD36 (CD36 molecule (CD36 blood group))
- LIPF (lipase F, gastric type)
- APOA4 (apolipoprotein A4)
- CEL (carboxyl ester lipase)
- MOGAT3 (monoacylglycerol O-acyltransferase 3)
- CPT2 (carnitine palmitoyltransferase 2)
- MGLL (monoglyceride lipase)
- DGAT1 (diacylglycerol O-acyltransferase 1)
- DGAT2 (diacylglycerol O-acyltransferase 2)
- MOGAT1 (monoacylglycerol O-acyltransferase 1)
- SLC27A1 (solute carrier family 27 member 1)
- LIPE (lipase E, hormone sensitive type)
- PNPLA3 (patatin like domain 3, 1-acylglycerol-3-phosphate O-acyltransferase)
- PNLIP (pancreatic lipase)
- PNLIPRP1 (pancreatic lipase related protein 1)
- P4HB (prolyl 4-hydroxylase subunit beta)
- LIPC (lipase C, hepatic type)
- APOE (apolipoprotein E)

Gene set: TG(15:0/22:4(7Z,10Z,13Z,16Z)/20:3n6)
Link: http://www.hmdb.ca/metabolites/HMDB43586
